Organism: Homo sapiens
Source: Enrichr library CellMarker 2024
Set type: marker genes of a cell type
Resource: http://bio-bigdata.hrbmu.edu.cn/CellMarker/

Genes (72):
- APOE (apolipoprotein E)
- C1QA (complement C1q A chain)
- CCL18 (C-C motif chemokine ligand 18)
- CCL2 (C-C motif chemokine ligand 2)
- CCL22 (C-C motif chemokine ligand 22)
- CCL7 (C-C motif chemokine ligand 7)
- CCR2 (C-C motif chemokine receptor 2)
- CD14 (CD14 molecule)
- CD163 (CD163 molecule)
- CD4 (CD4 molecule)
- CD55 (CD55 molecule (Cromer blood group))
- CD5L (CD5 molecule like)
- CD68 (CD68 molecule)
- CD74 (CD74 molecule)
- CD80 (CD80 molecule)
- CD83 (CD83 molecule)
- CD84 (CD84 molecule)
- CD86 (CD86 molecule)
- CMKLR1 (chemerin chemokine-like receptor 1)
- CSF1R (colony stimulating factor 1 receptor)
- CX3CR1 (C-X3-C motif chemokine receptor 1)
- CXCL10 (C-X-C motif chemokine ligand 10)
- CXCL3 (C-X-C motif chemokine ligand 3)
- CYBA (cytochrome b-245 alpha chain)
- FABP4 (fatty acid binding protein 4)
- FCER1G (Fc epsilon receptor Ig)
- FCGR1A (Fc gamma receptor Ia)
- FCGR3A (Fc gamma receptor IIIa)
- FCN1 (ficolin 1)
- FN1 (fibronectin 1)
- GPD1 (glycerol-3-phosphate dehydrogenase 1)
- HLA-DRA (major histocompatibility complex, class II, DR alpha)
- HSP90AA1 (heat shock protein 90 alpha family class A member 1)
- ICAM1 (intercellular adhesion molecule 1)
- IL1B (interleukin 1 beta)
- IL1R2 (interleukin 1 receptor type 2)
- IL1RN (interleukin 1 receptor antagonist)
- INHBA (inhibin subunit beta A)
- ITGAM (integrin subunit alpha M)
- ITGAX (integrin subunit alpha X)
- LCP1 (lymphocyte cytosolic protein 1)
- LGMN (legumain)
- MARCO (macrophage receptor with collagenous structure)
- MCEMP1 (mast cell expressed membrane protein 1)
- MERTK (MER proto-oncogene, tyrosine kinase)
- MME (membrane metalloendopeptidase)
- MMP14 (matrix metallopeptidase 14)
- MRC1 (mannose receptor C-type 1)
- MS4A4A (membrane spanning 4-domains A4A)
- MS4A6A (membrane spanning 4-domains A6A)
- MSR1 (macrophage scavenger receptor 1)
- NFKBIZ (NFKB inhibitor zeta)
- NUPR1 (nuclear protein 1, transcriptional regulator)
- OLFML2B (olfactomedin like 2B)
- P2RX7 (purinergic receptor P2X 7)
- PFKFB3 (6-phosphofructo-2-kinase/fructose-2,6-biphosphatase 3)
- RBPJ (recombination signal binding protein for immunoglobulin kappa J region)
- RETNLB (resistin like beta)
- RGL1 (ral guanine nucleotide dissociation stimulator like 1)
- RPS18 (ribosomal protein S18)
- S100A9 (S100 calcium binding protein A9)
- SELL (selectin L)
- SLC18A1 (solute carrier family 18 member A1)
- SPP1 (secreted phosphoprotein 1)
- TFRC (transferrin receptor)
- TNFAIP3 (TNF alpha induced protein 3)
- TNFAIP6 (TNF alpha induced protein 6)
- TREM1 (triggering receptor expressed on myeloid cells 1)
- TREM2 (triggering receptor expressed on myeloid cells 2)
- TYROBP (transmembrane immune signaling adaptor TYROBP)
- VCAN (versican)
- WSB1 (WD repeat and SOCS box containing 1)

Gene set: Macrophage Lung Human
